Transcription factor: FOXO4 (forkhead box O4)
Species: Homo sapiens
Database: TransmiR v3, ChIP-seq

Level 1: binding at a predicted promoter (2):
hsa-mir-12136, hsa-mir-6846

Level 2: binding at a promoter supported by high-throughput data (1):
- hsa-mir-612
